# Eosinophil, Peripheral blood

Organism: Homo sapiens
Source: CellMarker 2.0
Tissue: Peripheral blood
Condition: normal

Marker genes (19):
- CCR3 (C-C motif chemokine receptor 3): reported as CD193; company (PMID ); experiment (PMID 33529167)
- CD14 (CD14 molecule): experiment (PMID 25799053)
- CD33 (CD33 molecule): experiment (PMID 25799053)
- CD69 (CD69 molecule): experiment (PMID 27928844)
- CEACAM8 (CEA cell adhesion molecule 8): reported as CD66b; company (PMID ); experiment (PMID 25799053)
- CXCL8 (C-X-C motif chemokine ligand 8): experiment (PMID 27928844)
- FCGR3A (Fc gamma receptor IIIa): reported as CD16; company (PMID ); experiment (PMID 25799053)
- FUT4 (fucosyltransferase 4): reported as CD15; company (PMID ); experiment (PMID 25799053)
- HLA-DR: experiment (PMID 25799053)
- IL-5R-alpha: experiment (PMID 9600506)
- IL13 (interleukin 13): reported as IL-13; experiment (PMID 27928844)
- IL3RA (interleukin 3 receptor subunit alpha): reported as CD123; experiment (PMID 25799053)
- IL4 (interleukin 4): reported as IL-4; experiment (PMID 27928844)
- IL5 (interleukin 5): reported as IL-5; experiment (PMID 27928844)
- ITGAM (integrin subunit alpha M): company (PMID ); experiment (PMID 25799053, 27928844)
- ITGAX (integrin subunit alpha X): experiment (PMID 25799053)
- PTPRC (protein tyrosine phosphatase receptor type C): reported as CD45; experiment (PMID 34012444)
- SIGLEC8 (sialic acid binding Ig like lectin 8): experiment (PMID 33529167)
- SSC: experiment (PMID 34012444)

Cell Ontology: CL:0000771
Papers: IL-3, IL-5, granulocyte-macrophage colony-stimulating factor receptor alpha-subunit, and common beta-subunit expression by peripheral leukocytes and blood dendritic cells. The Journal of allergy and clinical immunology 1998 (PMID 9600506) | A method for identification and analysis of non-overlapping myeloid immunophenotypes in humans. PloS one 2015 (PMID 25799053) | Glucagon-like peptide-1 receptor expression on human eosinophils and its regulation of eosinophil activation. Clinical and experimental allergy : journal of the British Society for Allergy 2016 (PMID 27928844) | The COVID-19 immune landscape is dynamically and reversibly correlated with disease severity. The Journal of clinical investigation 2021 (PMID 33529167) | Immunological Biomarkers of Fatal COVID-19: A Study of 868 Patients. Frontiers in immunology 2021 (PMID 34012444)
